# Congenital sodium diarrhea

Organism: Homo sapiens
Source: Orphanet rare diseases and associated genes

A rare, genetic, non-syndromic intestinal transport defect characterized by congenital onset of severe watery diarrhea containing high concentrations of sodium, hyponatremia and metabolic acidosis.

Associated genes (2):
- SLC9A3 (solute carrier family 9 member A3): disease-causing germline mutation(s) (loss of function), PMID:26358773
- GUCY2C (guanylate cyclase 2C): disease-causing germline mutation(s), PMID:25994218

Identifier: ORPHA:103908
Parent terms: is a Intractable diarrhea of infancy; is a Congenital intestinal transport defect; is a Rare non-syndromic inflammatory bowel disease; is a Genetic intractable diarrhea of infancy
